Transcription factor: NFATC4 (nuclear factor of activated T cells 4)
Species: Homo sapiens
Database: ChEA3 tissue library, brain
Content: genes co-expressed with the factor in samples of this tissue

Co-expressed genes (300):
NOTCH3, NYNRIN, ADGRA2, COL5A2, DCHS1, COL26A1, PTK7, CPXM1, FBN3, MRC2, COL1A2, COL3A1, BIRC7, MEGF6, IGFBP2, AGRN, LTBP4, EDNRA, FBN2, HMCN1, FSTL1, LAMB2, BOC, COL14A1, FBLN2,
TTYH3, ECEL1, INPPL1, IGSF3, ANGPTL8, YAP1, EMILIN1, COL5A1, SMO, PRRX1, FKBP10, DDR1, KIRREL1, TNRC18, NOTCH1, PXDN, SCARF2, PLXNB2, UBBP5, TNMD, CNOT12, SERPINH1, ADAMTS7, ERBB2, PGGHG,
COL12A1, PRSS56, COL4A5, LLGL1, COL18A1, P4HB, SH3PXD2B, GOLGA2P7, WLS, EPHB4, TRIM28, SULF2, CELSR1, EEF2, NPR3, GANAB, COL23A1, PTBP1, SEMA3F, AGTR2, CYTH2, FGFR1, MXRA5, ISYNA1, ALX4,
VCAN, B4GALNT4, ABL1, COL25A1, MEOX2, NES, GAS1, FSCN1, TCF3, FADS2, EEF1G, KDM6B, CALR, FBLN1, LAMB1, OBSL1, DAG1, PLEKHG2, FLNA, KHSRP, PLCG1, PDE3A, CTB-60B18.23, VANGL2, HNRNPUL1,
KB-226F1.4, SEC61A1, TNFRSF10B, PDLIM7, EFNB1, MEST, CGB7, CD276, SCRIB, EXTL3, HSPG2, DBN1, HDLBP, NIFKP2, CXCL12, TSPAN11, BARX1, COL2A1, LAMA5, MDFI, TWIST2, WDR6, CTNNA1, LMNB2, CD248,
PBX2, IGF2R, ILF3, DLG5, ADAMTS15, TSSK3, COL4A2, SND1, NOTCH2, CHD4, RPSAP10, SELENON, CNTFR, CRB2, PDIA3, CACNA1H, SLC34A3, PDGFRB, C1QTNF8, SPARC, HEPH, H6PD, CUL7, SDK1, PRKCSH,
MME, KHNYN, GALNT2, CPSF1, FBLN5, CKAP4, TWIST1, CHRND, SLC25A29, SLC39A7, COL8A2, PRSS12, NONO, MDK, CCNL2, FBN1, ATXN2L, TEAD2, RARG, ADAMTS10, FAT1, TPT1, PRRC2A, ZFP36L1, VASN,
EFNA2, SMR3B, RP1-153P14.3, GPC4, GNAI2, HDAC1, PTPRF, VIM, ADCY6, MMP23A, KLHL17, PCOLCE, KDELR1, CTB-50L17.10, MED15P8, EEF1A1, DCAF15, RCC2, SRRM2, PCDH18, COL1A1, SVEP1, NECTIN2, NID1, ELN,
TBC1D16, RPS11, PLXNA1, NUMA1, RPL8, YBX1, XPNPEP2, THBS3, FASN, TEAD3, PLEKHG4B, HDGF, CDH11, CARM1, DDR2, PTPRS, IL11RA, MAGED4B, MAN2B1, RPL29, MAB21L2, CYP2C58P, ARFGAP1, MED12, PDIA4,
NANOGP9, TEAD1, RCN1, PCSK9, RGL2, RRBP1, APH1A, MTA2, HNRNPK, CDH24, WDR90, PKDCC, SEPTIN2, H1-10, ZMYM3, VCP, AKT1, ZBTB12, FLNB, EIF4A1, SURF4, STRN4, MARCKSL1, RALY, TRAF4,
NKD1, SEC16A, CHPF, U2AF2, PLTP, DCN, SMARCB1, SEPTIN9, PLXNB1, BAG6, NTN3, CIRBP, SLC12A7, SLC4A2, RP11-266L9.1, SERTAD4, BRD2, ZFTRAF1, SNRPCP6, COL9A3, SYPL2, DOT1L, ERGIC1, PABPC1, IL17RD,
GABRQ, CSNK1E, CTNNB1, ZIC1, CREB3L2, LDB1, KDM5C, LAMC1, TNPO1, AC018892.9, LEMD2, TENM3, IGF2BP2, IGFBP5, RPL4, DDIT4, MXRA8, CHTF18, COL21A1, GTF2I, RPS2P5, AKAP8L, BMF, VEGFD, SLC9A3
